Organism: Homo sapiens
Source: Enrichr library Epigenomics Roadmap HM ChIP-seq
Set type: genes marked by a histone modification in a cell type, from ChIP-seq
Resource: http://www.roadmapepigenomics.org/

Genes (738):
ABCC8, ABCG4, ABHD12B, ABI3, ABR, ACHE, ACTC1, ADAM2, ADAM28, ADAM33, ADAMTS18, AGBL4, AGR3, AIRE, AKR1B1, ALDH1A2, ALOX15, ALPL, ALX3, ANGPTL2, ANP32D, ANTXRL, ANXA2, ANXA2P2, AP1M2,
AP3B2, AQP5, ARC, ARHGAP28, ARHGAP36, ARSI, ARTN, ARX, ASB17, ASB2, ASCL1, ASCL2, ASCL4, ASNS, ASZ1, ATP1A3, ATP2C2, ATP8A2, AVPR1B, AXL, B3GNT3, B4GALNT2, BARX2, BATF, BEGAIN,
BPIFA1, BPIFB1, BTNL9, C1QTNF4, CA12, CACNA1S, CACNB2, CACNG2, CALB1, CALCA, CALCR, CALD1, CALY, CAMK4, CASP14, CASQ2, CBR3, CCBE1, CCDC166, CCDC63, CCDC78, CCDC81, CCKBR, CCL1, CCNA1,
CD3G, CD44, CD48, CD70, CD72, CEACAM20, CEACAM3, CEACAM4, CELF3, CERS3, CFTR, CHAT, CHRDL2, CHRNA6, CHST5, CHST6, CILP2, CIMAP1D, CIT, CLCA2, CLEC11A, CLEC4G, CLEC5A, CLEC9A, CLVS2,
CMKLR1, CMTM2, CNBD1, CNTN1, CNTN5, CNTNAP2, CNTNAP4, COCH, COL13A1, COL14A1, COL1A2, COL22A1, COL2A1, COL9A2, COLEC12, COX4I2, COX6B2, COXFA4L2, CPLX4, CR1, CR1L, CRABP2, CRISP2, CRTAM, CRYAB,
CRYGN, CST6, CST9, CST9L, CST9LP1, CTHRC1, CTNNA3, CTSG, CXCL14, CYP26C1, CYP4B1, CYS1, DACT1, DBH, DCHS1, DCT, DDN, DEGS2, DHDH, DKK3, DLC1, DLL3, DNAH10, DNAH8, DNAI2,
DNAJC6, DOCK2, DPF1, DTX3, DUOX2, E2F2, EDN1, EDNRB, EFNA5, EFNB2, EGFL6, EMB, EMILIN3, EML2, ENO2, EPYC, ERG, ESRRG, EVI5, EXOC3L2, EYA2, FA2H, FAIM2, FAM170B, FAM184A,
FAM81A, FBLN5, FCGBP, FCHO1, FCN1, FCN2, FCRL1, FCRL2, FERD3L, FERMT1, FGF14, FGF20, FGF9, FILIP1, FMN1, FOLR2, FOLR3, FOXE3, FRG2, FRG2B, FRG2C, FSCN1, FSCN2, FSTL4, FXYD6,
FXYD6P3, GABRG2, GABRQ, GAL, GAL3ST4, GALNT12, GCOM1, GFI1B, GFRAL, GIPC3, GJA5, GJB3, GNAL, GNGT1, GP1BB, GPR150, GPR20, GPR3, GPR37, GPR85, GPRC5A, GPX8, GTSF1, HAGHL, HAPLN3,
HBQ1, HCAR1, HDAC9, HEMGN, HES7, HHLA1, HLA-DQA1, HLA-DQA2, HMGCLL1, HOXB2, HOXB8, HPSE2, HS3ST3A1, HS3ST5, HTR6, HYDIN, HYMAI, IFI27, IFI27L1, IFI27L2, IFNA1, IFNA10, IFNA13, IFNA14, IFNA16,
IFNA17, IFNA2, IFNA21, IFNA4, IFNA5, IFNA6, IFNA7, IFNA8, IGDCC3, IGLL1, IGLL5, IL10, IL12B, IL16, IL17C, IL19, IL22, IL24, IRS4, ISM2, ITGB4, ITGB8, ITGBL1, JAM3, JPH2,
KCNA5, KCNF1, KCNG3, KCNH1, KCNH4, KCNJ9, KCNK3, KCNK4, KCNN1, KCNN3, KCTD17, KHDC1, KHDC1L, KHDRBS2, KIF5A, KLHL1, KLHL35, KLK1, KLK10, KLK12, KLK13, KLRC1, KLRC4, KNCN, KRT1,
KRT15, KRT27, KRT71, KRT9, KRTAP13-1, KRTAP13-2, KRTAP13-4, KRTAP16-1, KRTAP19-5, KRTAP2-1, KRTAP2-2, KRTAP2-3, KRTAP2-4, KRTAP24-1, KRTAP3-3, KRTAP4-11, KRTAP4-3, KRTAP4-5, KRTAP9-2, KRTAP9-3, KRTAP9-4, KRTAP9-6, KRTAP9-7, KRTAP9-8, KRTAP9-9,
LAMA4, LBX1, LCE1B, LCE1C, LCE1E, LDHB, LEMD1, LHX1, LIF, LILRA1, LILRA2, LILRA3, LILRA4, LILRA6, LILRB1, LILRB2, LILRB5, LIPN, LMOD1, LOX, LOXL1, LOXL2, LPCAT2, LRRC18, LRRC55,
MACF1, MAD2L2, MAP1A, MATK, MATN3, MEGF6, MEOX2, MFAP5, MFSD2B, MFSD6L, MIAT, MICOS10-NBL1, MIR129-1, MIR135A2, MIR137, MIR181A1, MIR181B1, MIR181D, MIR299, MIR31, MIR34B, MIR379, MIR411, MIR424, MIR489,
MIR496, MIR503, MIXL1, MMP16, MMP28, MMP3, MRC2, MS4A2, MS4A3, MS4A4A, MS4A4E, MSANTD3-TMEFF1, MSX2, MT3, MTNR1B, MUC5B, MUSK, MYBL2, MYF5, MYF6, MYH2, MYO16, MYOM3, MYOT, MYT1,
MYZAP, NAALAD2, NACAD, NANOS2, NBL1, NDP, NDRG4, NEFH, NES, NFATC4, NFE2, NHLH2, NIPAL4, NKAIN2, NKX1-2, NKX6-3, NLRP3, NLRP5, NMUR2, NOL4, NPFFR1, NPHS1, NPR1, NPS, NR2F1,
NTS, NTSR2, OBSCN, ODF4, OGDHL, OPRK1, OPRM1, OR10A2, OR10A5, OR10J3, OR10K2, OR10P1, OR10T2, OR10Z1, OR11H6, OR13G1, OR14A16, OR14L1, OR1A1, OR1A2, OR1F1, OR1F2P, OR1J1, OR1S1, OR1S2,
OR2A25, OR2AT4, OR2F2, OR2K2, OR2W1, OR3A1, OR4C3, OR4D11, OR4E2, OR4M1, OR4M2, OR4M2B, OR4Q3, OR51B2, OR51B4, OR51E1, OR51I1, OR51M1, OR51T1, OR52A5, OR52D1, OR52E2, OR5AP2, OR5AU1, OR5B12,
OR5I1, OR5M8, OR6C1, OR6C6, OR6C70, OR6F1, OR6K3, OR7A10, OR7A17, OR7G3, OR8U1, OR8U8, OR8U9, OR9Q1, P2RX6, PABPC1, PABPC3, PACSIN1, PADI1, PADI4, PADI6, PAQR8, PARVG, PATE2, PCDH15,
PCDHB1, PCDHB11, PCDHB12, PCDHB2, PCDHB3, PCDHB4, PCDHGA5, PCDHGB1, PCLO, PCSK1, PDE4D, PDGFD, PEAR1, PENK, PIK3CD, PIP, PKD2L2, PLA2G2D, PLA2G7, PLAC9, PLAT, PLAUR, PLD5, PLEK2, PLEKHB1,
PLK5, PLTP, PLXDC1, PMFBP1, PNLIPRP1, PNOC, PODN, POLR2M, POU2F2, POU4F3, PPP1R36, PPP1R3A, PREX2, PRKAA2, PRL, PRSS1, PRSS16, PRSS2, PRSS3, PRSS3P2, PRSS55, PRUNE2, PSMA8, PSMC1, PTGS1,
PTHLH, PTN, PTPRR, PXDN, RAB31, RAB3B, RAP1GAP2, RASAL1, RBFOX1, RCOR2, RECK, REM1, RGS4, RHCG, RHOBTB1, RIMKLA, RIPPLY2, RNASE12, RNF222, RNF39, RSPH4A, RTKN2, RTN1, RXFP2, RXFP3,
S100A7, S100A7A, S100A7P3, SACK1B, SALL2, SCEL, SCGB1C1, SCGB1C2, SCIN, SEMA6D, SERPINB2, SEZ6L, SEZ6L2, SGK1, SH2D1B, SHCBP1, SHCBP1L, SIGLEC10, SIGLEC11, SIGLEC16, SKAP2, SLA, SLC13A1, SLC16A9, SLC22A8,
SLC24A2, SLC26A5, SLC30A3, SLC34A3, SLC35F2, SLC38A8, SLC5A5, SLC6A4, SLC6A7, SLC7A10, SLC7A3, SLC7A4, SLC9A5, SLFN12, SLFN12L, SLITRK2, SMPDL3B, SNAP91, SNCB, SNRPN, SNURF, SORCS1, SORCS3, SOX3, SOX30,
SOX6, SP7, SPACA1, SPAG17, SPATA6, SPINT1, SPO11, SPOCK2, SPON1, SPRR2A, SPRR2B, SPRR2D, SPRR2E, SPRR2F, SPRR2G, SPRR3, SPTB, SPZ1, SRY, SSTR3, ST6GALNAC1, ST8SIA5, STAC2, STC1, STK33,
STMN4, SULT4A1, SUN3, SVOP, SYCP2, SYDE1, SYNDIG1, SYNE1, SYNGR3, SYT10, TAC1, TAF4B, TAS2R16, TAS2R38, TCEAL5, TCF4, TESC, TFAP2E, TGFB1, TGM6, TMEFF1, TMEM130, TMEM151A, TMEM151B, TMEM179,
TMEM213, TMEM229A, TMEM235, TNFRSF8, TNR, TP53I11, TPM3, TREML4, TRIM17, TRIM36, TRIM46, TRIM54, TRIM7, TRIM72, TRPA1, TRPC4, TRPC6, TRPM3, TRPV5, TSLP, TSPAN1, TSPAN11, TSPAN2, TSPEAR, TTBK1,
TTC39A, TTC9B, TUBA1A, TUBB2B, TULP1, UBE2U, UCN, UGT3A1, UGT3A2, UPK3A, VASH2, VN1R17P, VN1R5, VSX1, WNK2, WNT1, WNT16, WNT2B, WNT3, WNT8B, XKR5, ZCCHC12, ZCCHC18, ZDHHC13, ZFP3,
ZIK1, ZNF160, ZNF287, ZNF347, ZNF454, ZNF486, ZNF506, ZNF665, ZNF679, ZNF722, ZNF735, ZNF831, ZPBP2

Gene list: H3K27me3 Adult Liver
